GTF2E2 (general transcription factor IIE subunit 2)
Homo sapiens, RegNetwork

Targets (18):
GTF2A1, NUP62, GTF2B, CCNH, GTF2H1, TBP, SND1, KLF5, GTF2F1, ERCC3, GTF2F2, MDM2, XPA, ATF7IP, SUPT16H, ERCC6, GTF2E1, MNAT1
